Gene set: Metabolism of proteins
Species: Homo sapiens
Database: Harmonizome dataset Reactome Pathways 2014
Link: http://www.reactome.org/PathwayBrowser/#/R-HSA-392499
Set type: pathway

Genes (690):
ACADVL, ACE, ACE2, ACHE, ACO2, ACTB, ADAMTS1, ADAMTS10, ADAMTS12, ADAMTS13, ADAMTS14, ADAMTS15, ADAMTS16, ADAMTS17, ADAMTS18, ADAMTS19, ADAMTS2, ADAMTS20, ADAMTS3, ADAMTS4, ADAMTS5, ADAMTS6, ADAMTS7, ADAMTS8, ADAMTS9,
ADAMTSL1, ADAMTSL2, ADAMTSL3, ADAMTSL4, ADAMTSL5, ADD1, AGT, ALG1, ALG10, ALG10B, ALG11, ALG12, ALG13, ALG14, ALG2, ALG3, ALG5, ALG6, ALG8, ALG9, ANPEP, AP3M1, ARFGAP1, ARFGEF2, ARL2,
ARSA, ARSB, ARSD, ARSF, ARSG, ARSH, ARSI, ARSJ, ARSK, ARSL, ASNS, ATF3, ATF4, ATF6, ATP5F1A, ATP5F1B, ATP5MC1, ATP6AP2, ATP6V0D1, B3GLCT, B3GNT2, B3GNT3, B3GNT4, B3GNT5, B3GNT6,
B3GNT7, B3GNT8, B3GNT9, B4GALT1, B4GALT2, B4GALT3, B4GALT4, B4GALT5, B4GALT6, BCHE, BCS1L, C1GALT1, C1GALT1C1, CALR, CANX, CCL2, CCT2, CCT3, CCT4, CCT5, CCT6A, CCT7, CCT8, CDX2, CFP,
CGA, CGB3, CHCHD4, CMA1, CMAS, COQ2, COX17, CPA3, CPB1, CPB2, CPE, CPN1, CS, CTDSP2, CTNNB1, CTSA, CTSD, CTSG, CTSZ, CUL7, CXCL8, CXXC1, CYC1, DAD1, DCP2,
DCTN1, DDIT3, DDOST, DDX11, DHDDS, DHPS, DIS3, DNAJB11, DNAJB9, DNAJC19, DNAJC24, DNAJC3, DOHH, DOLK, DOLPP1, DPAGT1, DPH1, DPH2, DPH3, DPH5, DPH6, DPH7, DPM1, DPM2, DPM3,
DPP4, EDEM1, EDEM2, EDEM3, EEF1A1, EEF1A1P5, EEF1A2, EEF1B2, EEF1D, EEF1G, EEF2, EIF1AX, EIF2AK3, EIF2B1, EIF2B2, EIF2B3, EIF2B4, EIF2B5, EIF2S1, EIF2S2, EIF2S3, EIF3A, EIF3B, EIF3C, EIF3D,
EIF3E, EIF3F, EIF3G, EIF3H, EIF3I, EIF3J, EIF3K, EIF4A1, EIF4A2, EIF4B, EIF4E, EIF4EBP1, EIF4G1, EIF4H, EIF5, EIF5A, EIF5A2, EIF5B, ENPEP, ERN1, ERO1A, ERO1B, ETF1, EXOC1, EXOC2,
EXOC3, EXOC4, EXOC5, EXOC6, EXOC7, EXOC8, EXOSC1, EXOSC2, EXOSC3, EXOSC4, EXOSC5, EXOSC6, EXOSC7, EXOSC8, EXOSC9, EXTL3, F10, F2, F7, F9, FAU, FBXL3, FBXL5, FBXO4, FBXO6,
FBXW10, FBXW2, FBXW4, FBXW5, FBXW7, FBXW9, FFAR1, FFAR4, FKBP14, FKBP9, FSHB, FURIN, FUT8, FXN, GALNT1, GALNT10, GALNT11, GALNT12, GALNT13, GALNT14, GALNT15, GALNT16, GALNT17, GALNT18, GALNT2,
GALNT3, GALNT4, GALNT5, GALNT6, GALNT7, GALNT8, GALNT9, GALNTL5, GALNTL6, GANAB, GAS6, GATA4, GCG, GCNT1, GCNT2P1, GCNT3, GCNT4, GCNT7, GFER, GFPT1, GFPT2, GGCX, GH1, GHRL, GIP,
GLB1, GMPPA, GMPPB, GNAT3, GNB3, GNE, GNG13, GNPNAT1, GOSR2, GPAA1, GPR119, GRP, GRPEL1, GRPEL2, GSK3A, GSPT2, GZMH, HDGF, HERPUD1, HSCB, HSP90B1, HSPA5, HSPA9, HSPD1, HYOU1,
IDH3G, IGF1, IGF2, IGFALS, IGFBP1, IGFBP2, IGFBP3, IGFBP4, IGFBP5, IGFBP6, INHA, INHBA, INHBB, INHBC, INHBE, INS, ISL1, KDELR3, KHSRP, KIF13A, KIF5A, KIF5B, KIF5C, KIFC3, KLF4,
KLHDC3, KLK1, KLK13, KLK2, KLK3, LDHD, LEP, LHB, LMAN1, LMNA, LONP2, MAGT1, MAN1A1, MAN1A2, MAN1B1, MAN1C1, MAN2A1, MAN2A2, MANEA, MBOAT4, MBTPS1, MBTPS2, MCFD2, MGAT1, MGAT2,
MGAT3, MGAT4A, MGAT4B, MGAT4C, MGAT5, MLEC, MME, MMP1, MMP2, MOGS, MPDU1, MPI, MTX1, MTX2, MUC1, MUC12, MUC13, MUC15, MUC16, MUC17, MUC19, MUC2, MUC20, MUC21, MUC3A,
MUC3B, MUC4, MUC5AC, MUC5B, MUC6, MUC7, MUCL1, MVD, MYDGF, MYO5A, NANP, NANS, NEU1, NEU2, NEU3, NEU4, NFYA, NFYB, NFYC, NOP56, NPL, PABPC1, PAM16, PAPPA, PAPPA2,
PARN, PAX6, PCSK1, PCSK2, PDIA3, PDIA5, PDIA6, PFDN1, PFDN2, PFDN4, PFDN5, PFDN6, PGAP1, PGM3, PIGA, PIGB, PIGC, PIGF, PIGG, PIGH, PIGK, PIGL, PIGM, PIGN, PIGO,
PIGP, PIGQ, PIGS, PIGT, PIGU, PIGV, PIGW, PIGX, PLA2G4B, PLA2G7, PLAUR, PLG, PMM1, PMM2, PMPCA, PMPCB, POFUT2, POMC, PPP2R5B, PREB, PRKCSH, PROC, PROS1, PROZ, QTGAL,
RAB27A, REN, RFT1, RPL10, RPL10A, RPL11, RPL12, RPL13, RPL13A, RPL14, RPL15, RPL17, RPL18, RPL18A, RPL19, RPL21, RPL22, RPL23, RPL23A, RPL24, RPL26, RPL26L1, RPL27, RPL27A, RPL28,
RPL29, RPL3, RPL30, RPL31, RPL32, RPL34, RPL35, RPL35A, RPL36, RPL36A, RPL37, RPL37A, RPL38, RPL39, RPL3L, RPL4, RPL41, RPL5, RPL6, RPL7, RPL7A, RPL8, RPL9, RPLP0, RPLP1,
RPLP2, RPN1, RPN2, RPS10, RPS11, RPS12, RPS13, RPS14, RPS15, RPS15A, RPS16, RPS17, RPS18, RPS19, RPS2, RPS20, RPS21, RPS23, RPS24, RPS25, RPS26, RPS27, RPS27A, RPS28, RPS29,
RPS3, RPS3A, RPS4X, RPS4Y1, RPS5, RPS6, RPS7, RPS8, RPS9, RPSA, SAE1, SAMM50, SAR1B, SBSPON, SEC11A, SEC11C, SEC13, SEC23A, SEC24A, SEC24B, SEC24C, SEC24D, SEC31A, SEC61A1, SEC61A2,
SEC61B, SEC61G, SEMA5A, SEMA5B, SENP1, SENP2, SENP5, SERP1, SHC1, SKIC2, SLC17A5, SLC25A12, SLC25A13, SLC25A4, SLC25A6, SLC30A5, SLC30A6, SLC30A7, SLC30A8, SLC35A1, SPCS1, SPCS2, SPCS3, SPHK1, SPON1,
SPON2, SRD5A3, SRP14, SRP19, SRP54, SRP68, SRP72, SRP9, SRPRA, SRPRB, SSPOP, SSR1, SSR2, SSR3, SSR4, ST3GAL1, ST3GAL2, ST3GAL3, ST3GAL4, ST3GAL5, ST3GAL6, ST6GAL1, ST6GAL2, ST6GALNAC1, ST6GALNAC2,
ST6GALNAC3, ST6GALNAC4, ST6GALNAC5, ST6GALNAC6, ST8SIA1, ST8SIA2, ST8SIA3, ST8SIA4, ST8SIA5, ST8SIA6, STS, STT3A, STX1A, SULT1A3, SUMF1, SUMF2, SUMO1, SUMO2, SUMO3, SYVN1, TAFAZZIN, TATDN2, TBCA, TBCB, TBCC,
TBCD, TBCE, TCF7L2, TCP1, THBS1, THBS2, THSD1, THSD4, THSD7A, THSD7B, TIMM10, TIMM10B, TIMM13, TIMM17A, TIMM17B, TIMM21, TIMM22, TIMM23, TIMM44, TIMM50, TIMM8A, TIMM8B, TIMM9, TLN1, TOMM20,
TOMM22, TOMM40, TOMM5, TOMM6, TOMM7, TOMM70, TPP1, TRAM1, TSHB, TSPYL2, TUBA1A, TUBA1B, TUBA1C, TUBA3C, TUBA4A, TUBB1, TUBB2A, TUBB2B, TUBB3, TUBB4A, TUBB4B, TUBB6, TUSC3, UAP1, UBA2,
UBA52, UBE2I, UGGT1, UGGT2, USP11, VAMP2, VBP1, VDAC1, VKORC1, WFS1, WIPI1, XBP1, XRN2, YIF1A, ZBTB17
